# PMC3781103-pone.0074993.s008.xlsx-231-GEO UP-Unnamed 2

Organism: Homo sapiens
Source: Enrichr library Rummagene signatures
Set type: gene sets mined from supplementary tables of open-access papers
Resource: https://rummagene.com/

Labelled up (168):
ACTG2 ACTR3B ANP32E ARHGEF9 ART3 BAG2 BCL11A BCL2A1 BEX3 BTG3 CALB2 CAPN6 CBR1 CBS CDC20 CDKN2A CEBPG CHI3L1 CHPT1 CHST2 COCH COL2A1 COL9A3 CRABP1 CRYAB
CSRP2 DEK DOK5 DPYSL2 DRC9 DSC2 DSC3 DSG2 DSG3 ECHDC1 ELF5 EN1 FABP5 FABP5P3 FABP7 FAM171A1 FAM216A FGFR2 FOXC1 FOXM1 FSCN1 FXYD6 FXYD6P3 FZD7 GABRP
GPM6B GPX7 GSTP1 HACD1 HPRT1 ID4 IFRD1 IGF2BP2 IMPA2 IRAK1 IRS2 KANK1 KCNK5 KCTD14 KCTD9 KIF18B KIT KLHL7 KLK10 KLK5 KLK6 KLK7 KRT14 KRT15 KRT16
KRT17 KRT23 KRT5 LBR LDHB LYN MARCO ME2 MFGE8 MIA MMP12 MMP7 MSLN MSN MUC16 MYBL1 NDC80 NDRG2 NPY1R NRAS OGFRL1 OPTN PAM PAPSS1 PBK
PCOLCE2 PELI1 PFN2 PGBD5 PKP1 PLEKHB1 PLOD1 PLS3 PLSCR1 PMAIP1 PNMA8A PROM1 PSIP1 PTX3 PUM3 QPCT RAD51AP1 RASGRP1 RGCC RGS2 ROPN1 ROPN1B RTP4 S100A1 S100A2
S100B SCRG1 SDC2 SERPINA3 SERPINB5 SERPINE2 SFRP1 SGCB SGCE SLC16A1 SLC26A2 SLC39A14 SLC43A3 SLC6A14 SNX7 SOSTDC1 SOX10 SPP1 ST6GALNAC5 SYNM TASOR2 TCF7L1 TFCP2L1 TM4SF1 TMEM158
TMPRSS3 TP53BP2 TRIM2 TRIM29 TRMT11 TSPYL5 TTYH1 TUBB6 TUSC3 TYMS UBE2E3 UCHL1 UGT8 USP1 VGLL1 VTCN1 WWTR1 ZIC1

Study: PMC3781103
